Set: negative regulation of chondrocyte differentiation
Species: Homo sapiens
Database: Harmonizome dataset GO Biological Process Annotations
Description: Any process that stops, prevents, or reduces the frequency, rate or extent of chondrocyte differentiation. (Gene Ontology, GO_0032331)
Link: http://amigo.geneontology.org/amigo/term/GO:0032331
Set type: biological process
Association: gene-biological process associations from curated gene annotations
Measurement: association by literature curation

Genes (16):
ADAMTS12, ADAMTS7, BMP4, CTNNB1, EFEMP1, GLI2, GREM1, LTBP3, NKX3-2, PTHLH, RARB, RARG, SNAI2, SOX9, TGFBR1, WNT9A
